Set: MP_ABNORMAL_PANETH_CELL_NUMBER
Species: Mus musculus
Database: MSigDB 2026.2.Mm, Mammalian Phenotype Ontology
Description: anomaly in the number of the large secretory cells containing coarse granules found at the base of the crypts of Lieberkuhn in the small intestine
Exact source: MP:0013484

Members (10):
- Agr2 (anterior gradient 2)
- Cbfa2t2 (CBFA2/RUNX1 translocation partner 2)
- Htr2a (5-hydroxytryptamine (serotonin) receptor 2A)
- Lpo (lactoperoxidase)
- Mex3a (mex3 RNA binding family member A)
- Myc (Myc proto-oncogene, bHLH transcription factor)
- Spdef (SAM pointed domain containing ets transcription factor)
- Tvp23b (trans-golgi network vesicle protein 23B)
- Usp22 (ubiquitin specific peptidase 22)
- Yipf6 (Yip1 domain family, member 6)
